phospholipid dephosphorylation
Homo sapiens, Harmonizome dataset GO Biological Process Annotations 2023

The process of removing one or more phosphate groups from a phosphorylated lipid, any member of a group of substances soluble in lipid solvents but only sparingly soluble in aqueous solvents. (Gene Ontology, GO_0046839)

Link: http://amigo.geneontology.org/amigo/term/GO_0046839
Set type: biological process
Association: gene-biological process associations from curated gene annotations
Measurement: association by literature curation

Genes (31):
- EPHX2 (epoxide hydrolase 2)
- FIG4 (FIG4 phosphoinositide 5-phosphatase)
- INPP5B (inositol polyphosphate-5-phosphatase B)
- INPP5J (inositol polyphosphate-5-phosphatase J)
- INPP5K (inositol polyphosphate-5-phosphatase K)
- MTM1 (myotubularin 1)
- MTMR1 (myotubularin related protein 1)
- MTMR2 (myotubularin related protein 2)
- MTMR3 (myotubularin related protein 3)
- MTMR6 (myotubularin related protein 6)
- OCRL (OCRL inositol polyphosphate-5-phosphatase)
- PIP4P1 (phosphatidylinositol-4,5-bisphosphate 4-phosphatase 1)
- PIP4P2 (phosphatidylinositol-4,5-bisphosphate 4-phosphatase 2)
- PLPP1 (phospholipid phosphatase 1)
- PLPP2 (phospholipid phosphatase 2)
- PLPP3 (phospholipid phosphatase 3)
- PLPP4 (phospholipid phosphatase 4)
- PLPP5 (phospholipid phosphatase 5)
- PLPP6 (phospholipid phosphatase 6)
- PLPPR1 (phospholipid phosphatase related 1)
- PLPPR2 (phospholipid phosphatase related 2)
- PLPPR3 (phospholipid phosphatase related 3)
- PLPPR4 (phospholipid phosphatase related 4)
- PLPPR5 (phospholipid phosphatase related 5)
- PMPCA (peptidase, mitochondrial processing subunit alpha)
- PTEN (phosphatase and tensin homolog)
- SACM1L (SAC1 like phosphatidylinositide phosphatase)
- SGPP1 (sphingosine-1-phosphate phosphatase 1)
- SGPP2 (sphingosine-1-phosphate phosphatase 2)
- SYNJ1 (synaptojanin 1)
- SYNJ2 (synaptojanin 2)
